vesicle fusion with vacuole
Homo sapiens, Gene Ontology annotations

The joining of the lipid bilayer membrane around a vesicle with the lipid bilayer membrane around the vacuole.

Identifier: GO:0051469
Parent terms: is a vesicle fusion; is a vacuole fusion
Aspect: biological process
Evidence codes: NAS non-traceable author statement

Genes annotated directly (11):
- CHMP1B (charged multivesicular body protein 1B): involved in, NAS PMID:16505166
- CHMP4C (charged multivesicular body protein 4C): involved in, NAS PMID:16505166
- CHMP3 (charged multivesicular body protein 3): involved in, NAS PMID:16505166
- CHMP2B (charged multivesicular body protein 2B): involved in, NAS PMID:16505166
- CHMP5 (charged multivesicular body protein 5): involved in, NAS PMID:16505166
- CHMP4A (charged multivesicular body protein 4A): involved in, NAS PMID:16505166
- CHMP1A (charged multivesicular body protein 1A): involved in, NAS PMID:16505166
- CHMP6 (charged multivesicular body protein 6): involved in, NAS PMID:16505166
- CHMP7 (charged multivesicular body protein 7): involved in, NAS PMID:16505166
- CHMP4B (charged multivesicular body protein 4B): involved in, NAS PMID:16505166
- CHMP2A (charged multivesicular body protein 2A): involved in, NAS PMID:16505166

Complexes and other annotated entities (1):
- ESCRT-III complex: involved in, NAS PMID:16505166
